Organism: Homo sapiens
Source: Rat Genome Database disease ontology annotations
Evidence codes: EXP inferred from experiment; ISO sequence orthology

Genes annotated directly (5):
- PRL (prolactin): EXP from CTD PMID:718334
- POLR2A (RNA polymerase II subunit A): ISO PMID:22535878
- EPAS1 (endothelial PAS domain protein 1): ISO PMID:12911537
- HIF1A (hypoxia inducible factor 1 subunit alpha): ISO PMID:12911537
- CSF3 (colony stimulating factor 3): EXP from CTD PMID:15135374

Disease: Infarction
Formation of an infarct, which is NECROSIS in tissue due to local ISCHEMIA resulting from obstruction of BLOOD CIRCULATION, most commonly by a THROMBUS or EMBOLUS.
Identifier: DOID:9005600
Synonyms: Infarctions
Parent terms: is a ischemia; is a Necrosis
